Apoptosis modulation by HSP70
Rattus norvegicus, Wikipathways, Enrichment Map gene sets

Identifier: WP487

Genes (17):
Aifm1, Bid, Casp2, Casp3, Casp6, Casp7, Casp9, Cycs, Fadd, Fas, Faslg, Hspa1b, Map3k1, Mapk10, Nfkb1, Ripk1, Tnfrsf1a
